# spermatocyte

Organism: Caenorhabditis elegans
Source: WormBase anatomy annotations

A cell which gives rise to spermatids by meiosis.

Genes expressed here (29):
- catp-7 (Cation-transporting ATPase): WBPaper00053837
- cdc-48.1 (Transitional endoplasmic reticulum ATPase homolog 1): WBPaper00027630; WBPaper00035234
- ced-4 (Cell death protein 4): WBPaper00003308; WBPaper00040236
- comp-1 (Protein kinase domain-containing protein): WBPaper00046562
- csr-1 (Piwi domain-containing protein): WBPaper00044616
- fer-1 (C2 domain-containing protein;Sperm vesicle fusion protein fer-1): partial, WBPaper00002791
- gskl-1 (Protein kinase domain-containing protein;Putative serine/threonine-protein kinase gskl-1): WBPaper00064117
- him-3 (HORMA domain-containing protein): WBPaper00003675
- hsp-12.6 (SHSP domain-containing protein): uncertain, WBPaper00004387
- inx-11 (Innexin;Innexin-11): WBPaper00034741
- inx-12 (Innexin-12): WBPaper00034741
- mip-1 (HTH OST-type domain-containing protein): WBPaper00061596
- mip-2 (HTH OST-type domain-containing protein): WBPaper00061596
- msp-3 (Major sperm protein 3): WBPaper00049640
- nhr-23 (Nuclear hormone receptor family member nhr-23): WBPaper00060545; WBPaper00066055
- nsph-2 (Nematode Specific Peptide family): WBPaper00061681
- peel-1 (uncharacterized protein): WBPaper00040025
- rmd-3 (Regulator of microtubule dynamics protein 1): WBPaper00068335
- rmd-6 (Regulator of microtubule dynamics protein 1): WBPaper00068335
- snf-10 (Transporter): WBPaper00045386
- spe-18 (Prion-like-(Q/N-rich)-domain-bearing protein): WBPaper00061034
- spe-26 (Spermatocyte protein spe-26): WBPaper00002181
- spe-27 (Spermatocyte protein spe-27): WBPaper00002446
- spe-5 (V-type proton ATPase subunit B 2): WBPaper00040819
- spe-8 (Spermatocyte protein spe-8): WBPaper00045487
- ubxn-1 (UBX domain-containing protein 1): WBPaper00037734
- ubxn-2 (SEP domain-containing protein;UBX domain-containing protein;UBX domain-containing protein 2): WBPaper00037734
- ubxn-3 (UBX domain-containing protein 3): WBPaper00037734
- zipt-7.1 (Zinc transporter zipt-7.1): WBPaper00054685

Genes expressed here: WBPaper00045691 (5):
- inx-8 (Innexin-8)
- inx-9 (Innexin)
- inx-14 (Innexin-14)
- inx-21 (Innexin)
- inx-22 (Innexin)

Further genes annotated to more specific terms (4):
ife-1 set-17 spe-15 vbh-1

Identifier: WBbt:0006799
Parent terms: is a germ cell
Child terms with annotated genes: primary spermatocyte (4); secondary spermatocyte (3)
